GO term: digestion
Species: Xenopus laevis
Database: Gene Ontology annotations
Description: The whole of the physical, chemical, and biochemical processes carried out by multicellular organisms to break down ingested nutrients into components that may be easily absorbed and directed into metabolism.
Identifier: GO:0007586
Parent terms: is a multicellular organismal process
Child terms with annotated genes: digestive system process (7)
Aspect: biological process
Evidence codes: IEA electronic annotation

Genes annotated directly: acts upstream of or within, IEA (5):
cck.L, ucn3.L, cck.S, xt6l.L, ucn3.S

Further genes annotated to more specific terms (7):
- chrm1.L (cholinergic receptor, muscarinic 1 L homeolog)
- kcnq1.L (potassium channel, voltage gated KQT-like subfamily Q, member 1 L homeolog)
- chrm5.L (cholinergic receptor, muscarinic 5 L homeolog)
- vsig1.L (V-set and immunoglobulin domain containing 1 L homeolog)
- chrm5.S (cholinergic receptor, muscarinic 5 S homeolog)
- chrm3.L (cholinergic receptor, muscarinic 3 L homeolog)
- chrm1.S (cholinergic receptor, muscarinic 1 S homeolog)
